# VMRCLCP

Organism: Homo sapiens
Source: Harmonizome dataset CCLE Cell Line Gene Expression Profiles
Set type: cell line
Association: gene-cell line associations by differential expression of gene across cell lines
Measurement: gene expression by microarray

cell line derived from lung (Cancer Cell Line Encyclopedia)

High expression (218):
PIK3CD-AS1, SERPINB4, C6orf120, DPP8, FAM120B, SPRR2C, BPIFA1, S100A7A, FMO3, INTS14, ZNF592, DVL3, ARIH1, RDH10, TBP, SERPINB3, IDO1, TMEM165, ZNF319, RPL3L, S100A8, TTC22, PHF10, PPP1R10, MED1,
MAVS, TNFSF14, RCN2, TM2D1, RNFT2, SLC39A2, MTNR1A, CYP26B1, CPD, MAGEF1, LINC00242, CDK12, STK35, TLR5, SHISA3, MYOT, BPIFB1, SPINDOC, CYP2B7P, PI3, PANX2, COA7, POLR2B, TMEM213, CNEP1R1,
PSMB1, SLC6A14, NPTN, GABRR1, GABRE, PGLYRP4, PTPN9, SRD5A3, MIEN1, S100A12, PPBP, AKIRIN1, CLEC2L, FNDC3B, CACHD1, CYP4X1, ZMPSTE24, PARP6, ADH1C, HFE, NGRN, ABCC1, LRP8, CEBPB, OAT,
NDC1, ABCA12, PRMT2IP, TM2D3, S100A9, SCCPDH, TEX36, AOC3, CAPN13, IFNGR1, GRB7, ZNF628, PRKCI, CCL28, TTC9, RARRES1, ERBB2, NAMPT, PPT1, TMEM45A, C3, ADH7, PGAP3, SLC33A1, PHAF1,
PABPC4, SUSD4, DRC11, WNT4, JAKMIP3, CXCL3, SELENOS, CXCL1, PAWR, GCLM, RLF, PCED1B, UBE2D1, KYNU, ST20-AS1, MUC4, CXCL17, CALML3, PARS2, DNAJA4, CSTB, SPRR2A, FAM181A, ALPG, TMEM270,
SPG21, EDC3, DHX36, XKRX, EIF5, RERE, ZNF787, CABYR, SCGB1A1, FZD10, KLK13, SLC40A1, CFAP20, ATOH7, ALG6, C1RL, MMP12, CHP2, STEAP4, CX3CL1, NRDC, VPS35, SKIL, NLRP7, CRTC3,
CLCN2, IMP3, TNIP3, SLC71A1, CAPNS2, GFM1, NMB, SLC11A2, RDH16, USP46, GAN, PPP4R1, FFAR2, SOST, MKNK1, ABCC5, MIR205HG, PKN2, IDH3A, DEFB1, C12orf56, ASB7, TLE3, KLK10, ADSS2,
KRT4, ZSCAN5A, MCM9, VMO1, TFG, ADM5, TMEM92, ADH1A, E2F4, LRRC42, PDCD10, TCIM, FASTKD5, FGG, RSRC1, PRSS21, ATXN7L3, TRPV4, MMP13, SLPI, CYP26A1, VSIG10L, ASZ1, FEM1B, SLC28A3,
MUC20, GSTM3, SERPINB13, HEY1, PDCD2, PALB2, ABCF3, GSTA1, THAP11, MAN2C1, NPLOC4, AOC2, SRXN1, H2BC3, HAMP, SIX2, SPATA2, EDARADD

Low expression (209):
RBM26, PUM1, XRRA1, ACO1, RBM26-AS1, ABHD14A, PHPT1, RCL1, DCHS1, NDFIP2, PLGRKT, KALRN, ARHGAP10, CCDC171, CCNG1, EDF1, RFX3, NIPSNAP3A, ZNF350, CCNI, S100Z, POLR2E, ZCCHC7, AGTPBP1, B3GALT2,
SNRNP27, AK3, MTURN, INSL4, DDT, ONECUT3, ANKRD27, PSIP1, POP4, NAPSB, ANO3, ALG10B, ABCA2, MACROD1, PDCD5, NUDT6, NDUFB6, DMAC1, NHP2, TTN, ATP5F1D, HHIP, NTM, CCR6, IRGC,
RPL22, JAK2, ANKRD37, YARS1, C9orf40, FCN2, INTS1, RAD23B, NRXN1, FAM114A2, AMN, RAB24, MARCHF8, EFCAB6, FBXO10, ERN1, PMPCA, LOC100506999, TRNAU1AP, TMEM245, TMEM219, BNIP1, NOAZFP, C9orf72, AGTR1,
CBL, MRNIP, ALDH1B1, UBXN6, UIMC1, HNRNPA1, THEMIS, LPIN2, HABP4, PDE1A, LOC100506557, CPXCR1, MYOM1, ABCB5, PSMB7, FAM124B, GAP43, ATRNL1, LOC100289361, KAT2B, LIM2, RPLP2, CISD2, OBP2A, GRHPR,
RIC1, PLPPR4, PBX3, LCORL, FAM170A, RGS18, MGC27382, BCL2L10, LINC00445, SMARCA2, HFM1, UTP11, PRELID1, FRYL, ZNF507, CEP89, STAT5A, SIGLEC8, GALR1, NRG3, ATG12, MED16, SPRY2, BTF3, PPIA,
CPA1, NR3C2, FTCDNL1, POLR2A, FAAP20, MTFR1L, FAS-AS1, LINC00515, SLC22A3, NCAM1, NEU2, CALM3, UHRF2, MECR, MED7, GARRE1, TNNI1, IARS1, HMGCL, GZMM, TEKT1, PKHD1, NOVA2, CCNH, FGF22,
MCF2, GAPVD1, SCN2A, POLR3GL, SCMH1, ZFAND2B, DNAI7, SLC25A51, RACK1, CARS1, CNGA4, CALCA, EEF2, MXD3, SRSF7, URI1, GARIN4, UCP1, DEAF1, FBXO24, SLC5A10, IFNE, RGL4, TMEM175, PTDSS2,
NOS3, HINT1, GJD4, LOC100505622, TPO, GREM1, ZNF407, CSN2, ALDH7A1, BLK, PCDHB13, CFHR5, PCCB, KIAA1755, PRAF2, PRR34, TPGS1, ZBTB18, CSMD1, VENTX, CEBPG, GIGYF1, RAB40A, HPR, TLX2,
DNAH8, IDI2, DEUP1, ZCWPW2, ESRG, DCTN3, SLU7, SSTR1, SCN2B
